abnormal neuron apoptosis
Mus musculus (genes given as human orthologs), Harmonizome dataset MPO Gene-Phenotype Associations

change in the timing or the number of neurons undergoing programmed cell death (Mammalian Phenotype Ontology, MP_0003202)

Link: http://www.informatics.jax.org/searches/Phat.cgi?id=MP:0003202
Set type: phenotype
Association: gene-phenotype associations from phenotyping studies of knockout mice
Measurement: association by various assays depending on phenotype

Genes (167):
ADCYAP1, AIFM1, AKT3, APAF1, APC2, ARHGAP1, ASCL1, ASTN1, ATP7A, B3GNT2, BAG6, BAX, BBS1, BCL2L1, BDNF, BRAF, CAPRIN1, CASP12, CASP2, CASP3, CASP6, CASP9, CAST, CCL13, CDK5RAP2,
CERS1, CHRNA7, CIT, CNR1, COQ9, CX3CL1, CX3CR1, DAPK1, DDIT3, DFFA, DRD2, DUSP1, EGLN3, ELAVL4, EPM2A, ERBB3, F2R, FAF1, FAS, FASLG, FGF8, G3BP1, GAL, GCLM, GFRA3,
GPR37, GPX1, GRIA2, GRIN1, GRM2, GRN, GSTM5, H2BC11, HAX1, HIF1A, HIPK2, HPCA, HRK, HTRA2, HYOU1, IGF1, IL10, IL34, IL6, INSM1, JUN, KIDINS220, KIF20B, KRAS, LBR,
LIG4, LYNX1, MAD2L2, MAGED1, MAGOH, MAOB, MAP3K12, MAPK10, MAPK8IP1, MAPT, MBOAT7, MCPH1, MED1, MKS1, MMP9, MUTYH, NGFR, NOS1, NOS3, NOVA1, NOX4, NPAS4, NR4A3, NTF4, NTRK2,
OGG1, PAFAH1B1, PANX1, PARK7, PARL, PARP1, PERP, PEX11B, PINK1, PITX3, PLA2G4A, PLG, POLB, PPP1R9B, PRKN, PRNP, PSEN1, PTGS2, RAPGEF3, RASD1, RB1, RBL2, REL, RELA, RET,
RPS6KA5, RPS7, S1PR1, SARM1, SIX1, SLC18A1, SLC18A2, SLC22A3, SLC6A3, SNCA, SNCG, SOX11, SPP1, SRR, STAT1, STIM2, SUMF1, SURF1, SYNGAP1, TAL1, TGFB3, TLR2, TLR4, TNFRSF1A, TNFRSF1B,
TP53, TP53BP2, TP73, TRPC5, TUBB2B, UBE2K, UCP2, UNC5A, USP14, VEGFA, XRCC2, XRCC4, XRCC5, XRCC6, ZBTB18, ZDHHC13, ZDHHC17
